Organism: Aspergillus nidulans FGSC A4
Source: Gene Ontology annotations
Aspect: biological process
Evidence codes: IBA biological aspect of ancestor

Genes annotated directly (1):
- cbf5 (pseudouridine synthase swoC): involved in, IBA

GO term: box H/ACA sno(s)RNA 3'-end processing
Any process involved in forming the mature 3' end of a box H/ACA RNA molecule.
Identifier: GO:0000495
Synonyms: box H/ACA RNA 3' end processing
Parent terms: is a sno(s)RNA 3'-end processing; is a box H/ACA sno(s)RNA processing
